Organism: Rattus norvegicus
Source: Alliance of Genome Resources disease annotations
Evidence codes: IEA electronic annotation

Associated genes (1):
- Ccn6 (cellular communication network factor 6): implicated via orthology, IEA based on CCN6 (Hsa), Ccn6 (Mmu)

Disease: progressive pseudorheumatoid arthropathy of childhood
A osteochondrodysplasia characterized by autosomal recessive inheritance with typical onset around 3 years of age, progressive severe degenerative joint disease, platyspondyly, epiphyseal enlargement but absence of inflammatory joint disease that has material basis in homozygous or compound heterozygous mutation in the CHST3 gene on chromosome 10q22.
Identifier: DOID:0090004
Synonyms: CCN6-RELATED CONDITION; PPAC; PPD; progressive pseudorheumatoid dysplasia; SEDT-PA; spondyloepiphyseal dysplasia tarda-progressive arthropathy syndrome
Parent terms: is a autosomal recessive disease; is a osteochondrodysplasia; is a arthropathy
